TG(20:0/22:0/24:1(15Z))
Homo sapiens, Harmonizome dataset HMDB Metabolites of Enzymes

Link: http://www.hmdb.ca/metabolites/HMDB45617
Set type: metabolite
Association: protein-metabolite associations by manual literature curation
Measurement: association by literature curation

Genes (34):
APOA1, APOA4, APOA5, APOB, APOC3, APOE, CD36, CEL, CES1, CETP, CPT1A, CPT1B, CPT2, DGAT1, DGAT2, LIPA, LIPC, LIPE, LIPF, LIPG, LPL, MGLL, MOGAT1, MOGAT2, MOGAT3,
MTTP, P4HB, PLB1, PNLIP, PNLIPRP1, PNLIPRP2, PNPLA3, PNPLA4, SLC27A1
